FLC (K-box region and MADS-box transcription factor family protein)
Arabidopsis thaliana, UniBind robust binding sites

Method: ChIP-seq peaks with a well-placed motif match, within 1000 bases of a transcription start site

Genes with a site, most supported first (322):
AT1G01130 AT1G01150 GIF2 AT1G04007 RPS15 AT1G04500 GLX2-4 AT1G07135 AT1G07160 AT1G07170 AT1G09520 PIF3 PP2-A10 FD1 AT1G17540 AT1G17545 RABA6b EPR1 XCP2 AT1G20890 AT1G21470 AT1G22460 AT1G22600 AT1G22900 AT1G22910
FRO3 TPS9 AT1G05863 TEM1 BBX13 AT1G28060 AT1G29140 KUF1 AT1G32650 AT1G44010 AT1G48330 AT1G49500 AT1G07603 AT1G50000 TUA2 SPA4 NF-YC3 CSLE1 AT1G56555 A/N-InvA AT1G61740 AT1G08573 CuAO1 AT1G63950 FT
AT1G66330 DIN9 LOX6 AT1G67855 AT1G67856 AT1G68670 AFP1 AT1G69430 EXPA1 AT1G09173 AT1G09177 TIFY7 CK1 AT1G09307 JAZ6 AT1G72500 CAD1 AT1G72690 CDKD1;1 ERDL6 AT1G09733 NAC032 AT1G77500 UNE2 PUM7
NADK3 AT1G79980 AT1G79985 WOL AT2G03020 NF-YB7 AT2G19460 AT2G21120 AT2G22280 RABH1d SVP AT2G22955 AT2G22960 AT2G25460 ER AT2G26340 AT2G26800 AT2G28060 AT2G08305 AT2G29290 AT2G30105 MYB14 AT2G31560 BAM6 PDIL2-3
AT2G34340 ABS2 NAP12 ZAT11 AT2G37950 SNZ AT2G41640 SPL9 AT2G09355 AT2G09360 SHP2 AT2G43120 AT2G46060 KCS13 AT2G46995 Tic20-II AT2G47844 AT2G47850 AT3G01055 AT3G01820 AT3G01830 AT3G02810 AT3G02820 ZFN1 CYP89A9
AT3G05540 AT3G05545 RLP33 AT3G05670 MUTE AT3G06210 AT3G06440 SFR2 RWA2 AT3G06760 PEX13 AT3G07565 AT3G08630 AT3G02285 PAP16 AT3G11760 AT3G12190 AT3G14380 AT3G14430 AT3G15110 AT3G15111 AT3G15460 AT3G03155 AT3G15610 PIFI
FAD5 PSAH-1 AT3G16280 KRP6 AT3G19274 JMJD5 AGP40 AT3G22275 AT3G22540 AT3G04585 AT3G23650 AT3G23740 AT3G04595 HSFC1 AT3G25727 AT3G26560 AT3G27325 AT3G28040 NIT1 AT3G44753 AT3G44755 AT3G45638 AT3G45810 AT3G46760 AT3G46770
PHT4;3 AT3G48790 AT3G50560 AT3G51720 ATG2 EM1 AT3G52480 AtCDC48B AP3 AT3G08460 AT3G08465 PDE329 AT3G08495 AT3G56080 AT3G56085 AT3G56250 BZIP49 SDP1-LIKE AGL16 AGL18 NRPA1 SPL15 AT3G59440 AT3G09265 AT3G59930
AT3G09355 AT3G60110 SHOT1 AT3G61920 PIL2 AT3G62990 APG1 GG1 AT4G00651 AT4G03685 SRF3 AT4G04625 TPC1 FBW2 AT4G09035 SPA2 SBP1 AT4G14720 SVR7 PYR1 AT4G19130 AT4G19140 GA2OX8 VPS28-1 WRKY53
SAP10 AT4G25390 AT4G07385 CBF2 AT4G25730 AT4G07655 AT4G26480 AT4G26483 BBX28 AT4G07805 RD26 TAP38 RIC7 AT4G28570 AT4G29780 VEL1 AT4G32340 AT4G32790 AT4G33830 OST1 ABF3 CYCD3;1 AT4G34790 AT4G34800 A/N-InvB
AT4G35840 AT4G37090 AT4G37850 FRS9 AT4G38480 AT4G39900 HB16 AT5G00875 AT5G02760 AT5G03700 HSFA3 AT5G06130 AT5G01245 ST2A FLC AT5G10740 AT5G10745 AT5G13340 AT5G13350 PAO1 AGL15 AT5G14110 AT5G15420 AT5G15430 COL1
AT5G15853 AT5G17160 AT5G17460 AT5G17510 AT5G18650 AT5G19250 DIN10 AT5G21280 AT5G03585 SLAH3 SQP1 ZFP3 GID1C AT5G04595 AT5G04605 AT5G05455 PERK8 AT5G38610 AT5G40540 AT5G41110 COR27 PYL1 GLR1.3 AT5G49960 AT5G51790
AT5G07845 LTI78 AT5G07995 AT5G54865 AT5G55970 ARP8 AT5G56190 AT5G57720 CNGC5 PLC4 AT5G59540 UGT76E2 AT5G59610 bZIP70 AT5G61280 AT5G62080 AGL42 AT5G63120 AT5G63130 AT5G63280 STR18 AT5G67350
